Organism: Homo sapiens
Source: HGNC gene groups

Members (5):
OGDHL KGD4 OGDH DLD DLST

Gene group: Oxoglutarate dehydrogenase complex subunits
References: PMID:18783430.
Identifier: HGNC group 2022
Parent terms: subgroup of Alpha-keto acid dehydrogenase complexes
